Organism: Homo sapiens
Source: Enrichr library BioPlex 2017
Set type: proteins that physically interact with the named protein or belong to its complex
Resource: http://bioplex.hms.harvard.edu/

Genes (29):
- CHAF1A (chromatin assembly factor 1 subunit A)
- CABIN1 (calcineurin binding protein 1)
- RBBP4 (RB binding protein 4, chromatin remodeling factor)
- MCM2 (minichromosome maintenance complex component 2)
- UBN1 (ubinuclein 1)
- IPO4 (importin 4)
- RBBP7 (RB binding protein 7, chromatin remodeling factor)
- NASP (nuclear autoantigenic sperm protein)
- RCVRN (recoverin)
- UBN2 (ubinuclein 2)
- HAT1 (histone acetyltransferase 1)
- CHAF1B (chromatin assembly factor 1 subunit B)
- PAN2 (poly(A) specific ribonuclease subunit PAN2)
- TLK2 (tousled like kinase 2)
- HIRA (histone cell cycle regulator)
- RIF1 (replication timing regulatory factor 1)
- H4C14 (H4 clustered histone 14)
- CDAN1 (codanin 1)
- TONSL (tonsoku like, DNA repair protein)
- MCM7 (minichromosome maintenance complex component 7)
- MCM6 (minichromosome maintenance complex component 6)
- MMS22L (MMS22 like, DNA repair protein)
- PPTC7 (protein phosphatase targeting COQ7)
- H4C1 (H4 clustered histone 1)
- PAN3 (poly(A) specific ribonuclease subunit PAN3)
- CDIN1 (CDAN1 interacting nuclease 1)
- H3C1 (H3 clustered histone 1)
- MCM4 (minichromosome maintenance complex component 4)
- TLK1 (tousled like kinase 1)

Set: ASF1B
